histiocytosis-lymphadenopathy plus syndrome
Drosophila melanogaster, Alliance of Genome Resources disease annotations

A syndrome characterized by histiocytosis, hyperpigmentation, hypertrichosis, hepatosplenomegaly, heart anomalies, hearing loss, hypogonadism, and reduced height that has material basis in homozygous or compound heterozygous mutation in SLC29A3 on 10q22.1. This syndrome comprises features from 4 histiocytic disorders that were previously considered distinct: Faisalabad histiocytosis, sinus histiocytosis with massive lymphadenopathy, H syndrome, and pigmented hypertrichosis with insulin-dependent diabetes mellitus syndrome.

Identifier: DOID:0111278
Synonyms: Asrar Facharzt Haque Syndrome; Faisalabad histiocytosis; familial Rosai-Dorfman disease; histiocytosis and lymphadenopathy with or without cutaneous, cardiac, and/or endocrine features, joint contractures, and/or deafness; Histiocytosis with Joint Contractures and Sensorineural Deafness; HJCD
Parent terms: is a autosomal recessive disease; is a sensorineural hearing loss; is a syndrome; is a Sinus Histiocytosis; is a Contracture; is a Hoarseness
Evidence codes: IEA electronic annotation

Associated genes (1):
- Ent1 (Equilibrative nucleoside transporter 1): implicated via orthology, IEA based on SLC29A3 (Hsa)
